# nucleotide diphosphatase activity

Organism: Homo sapiens
Source: Harmonizome dataset GO Molecular Function Annotations 2015
Set type: molecular function

Catalysis of the reaction: a dinucleotide + H2O = 2 mononucleotides. (Gene Ontology, GO_0004551)

Genes (9):
- NUDT12 (nudix hydrolase 12)
- NUDT2 (nudix hydrolase 2)
- ENPP2 (ectonucleotide pyrophosphatase/phosphodiesterase 2)
- FHIT (fragile histidine triad diadenosine triphosphatase)
- ENPP3 (ectonucleotide pyrophosphatase/phosphodiesterase 3)
- CILP (cartilage intermediate layer protein)
- ENPP1 (ectonucleotide pyrophosphatase/phosphodiesterase 1)
- ENPP4 (ectonucleotide pyrophosphatase/phosphodiesterase 4)
- CILP2 (cartilage intermediate layer protein 2)

Link: http://amigo.geneontology.org/amigo/term/GO:0004551
